microRNA set: Highly expressed in Retinal pigment epithelial cell
Species: Mus musculus
Database: miEAA, Cellular miRNAome Highly expressed mature

microRNAs (11):
mmu-miR-21a-5p, mmu-let-7c-5p, mmu-miR-27a-3p, mmu-miR-222-3p, mmu-miR-22-3p, mmu-miR-181a-5p, mmu-miR-100-5p, mmu-miR-204-5p, mmu-miR-92a-3p, mmu-miR-30a-5p, mmu-miR-191-5p
